mannose transmembrane transporter activity
Arabidopsis thaliana, Gene Ontology annotations

Enables the transfer of mannose from one side of a membrane to the other. Mannose is the aldohexose manno-hexose, the C-2 epimer of glucose. The D-(+)-form is widely distributed in mannans and hemicelluloses and is of major importance in the core oligosaccharide of N-linked oligosaccharides of glycoproteins.

Identifier: GO:0015578
Synonyms: mannose permease activity
Parent terms: is a hexose transmembrane transporter activity
Aspect: molecular function
Evidence codes: IDA direct assay

Genes annotated directly (1):
- AT3G19940 (Major facilitator superfamily protein): enables, IDA PMID:26893494
